# Toll signaling pathway

Organism: Sus scrofa
Source: Gene Ontology annotations
Aspect: biological process
Evidence codes: IBA biological aspect of ancestor; IEA electronic annotation

The series of molecular signals initiated by an extracellular ligand binding to the receptor Toll on the surface of a target cell, and ending with the regulation of a downstream cellular process, e.g. transcription.

Genes annotated directly (1):
- TRAF3 (TNF receptor associated factor 3): involved in, IEA

Genes annotated directly: involved in, IBA (5):
- PALM3 (paralemmin 3)
- IRAK1 (interleukin 1 receptor associated kinase 1)
- MYD88 (MYD88 innate immune signal transduction adaptor)
- IRAK2 (interleukin 1 receptor associated kinase 2)
- IRAK4 (interleukin 1 receptor associated kinase 4)

Identifier: GO:0008063
Synonyms: Tl signaling pathway; Tl signalling pathway; Toll signalling pathway
Parent terms: is a cell surface receptor signaling pathway
